Phenotype: Type 2 muscle fiber predominance
Species: Homo sapiens
Database: Human Phenotype Ontology gene annotations
Description: An abnormal predominance of type II muscle fibers (in general, this feature can only be observed on muscle biopsy).
Identifier: HP:0010602
Synonyms: Type 2 muscle fibre predominance; Type II muscle fiber predominance; Type II muscle fibre predominance
Parent terms: is a Abnormal muscle fiber-type distribution

Genes with this phenotype in their diseases (9):
- CLCN6 (Cl-/H+ antiporter 6): neuronal ceroid lipofuscinosis 15 (OMIM:619173, 1/3)
- FBXL4 (F-box and leucine rich repeat protein 4): mitochondrial DNA depletion syndrome 13 (OMIM:615471, 1/1)
- POLRMT (RNA polymerase mitochondrial): combined oxidative phosphorylation deficiency 55 (OMIM:619743, 1/8)
- COQ5 (coenzyme Q5, methyltransferase): coenzyme q10 deficiency, primary, 9 (OMIM:619028, 1/1)
- ALG14 (ALG14 UDP-N-acetylglucosaminyltransferase subunit): myopathy, epilepsy, and progressive cerebral atrophy (OMIM:619036, 2/5)
- HMGCR (3-hydroxy-3-methylglutaryl-CoA reductase): muscular dystrophy, limb-girdle, autosomal recessive 28 (OMIM:620375, 1/1)
- OBSCN (obscurin, cytoskeletal calmodulin and titin-interacting RhoGEF): rhabdomyolysis, susceptibility to, 1 (OMIM:620235, 1/5)
- DYNC1H1 (dynein cytoplasmic 1 heavy chain 1): autosomal dominant childhood-onset proximal spinal muscular atrophy without contractures (OMIM:158600)
- KY (kyphoscoliosis peptidase): myofibrillar myopathy 7 (OMIM:617114, 1/1)
